Gene set: Sjogren's syndrome
Species: Homo sapiens
Database: Enrichr library Jensen DISEASES
Set type: genes associated with a disease
Resource: http://diseases.jensenlab.org/

Genes (10):
- FAM167A (family with sequence similarity 167 member A)
- SSB (small RNA binding exonuclease protection factor La)
- GOLIM4 (golgi integral membrane protein 4)
- SARDH (sarcosine dehydrogenase)
- TNFSF13B (TNF superfamily member 13b)
- BPIFA2 (BPI fold containing family A member 2)
- CD79A (CD79a molecule)
- RO60 (Ro60, Y RNA binding protein)
- SNRNP70 (small nuclear ribonucleoprotein U1 subunit 70)
- AQP5 (aquaporin 5)
